Organism: Homo sapiens
Source: TransmiR v3, ChIP-seq

Level 1: binding at a predicted promoter (82):
hsa-mir-103a-1 hsa-mir-25 hsa-mir-4728 hsa-mir-5093 hsa-mir-4503 hsa-mir-539 hsa-mir-616 hsa-mir-4726 hsa-mir-6753 hsa-mir-4761 hsa-mir-93 hsa-mir-548h-2 hsa-mir-6749 hsa-mir-3150b hsa-mir-1284 hsa-mir-1538 hsa-mir-4785 hsa-mir-4696 hsa-mir-9898 hsa-mir-4437 hsa-mir-12128 hsa-mir-4317 hsa-mir-12136 hsa-mir-106b hsa-mir-7704
hsa-mir-455 hsa-mir-564 hsa-mir-146a hsa-mir-4648 hsa-mir-549a hsa-mir-101-2 hsa-mir-6750 hsa-mir-6823 hsa-mir-4526 hsa-mir-580 hsa-mir-4793 hsa-mir-3148 hsa-mir-885 hsa-mir-4678 hsa-mir-4522 hsa-mir-6772 hsa-mir-5707 hsa-mir-6744 hsa-mir-612 hsa-mir-889 hsa-mir-1185-2 hsa-mir-3193 hsa-mir-3646 hsa-mir-4734 hsa-mir-1302-3
hsa-mir-608 hsa-mir-621 hsa-mir-6859-2 hsa-mir-381 hsa-mir-604 hsa-mir-6745 hsa-mir-4660 hsa-mir-326 hsa-mir-487b hsa-mir-938 hsa-mir-595 hsa-mir-3142 hsa-mir-6730 hsa-mir-626 hsa-mir-1302-10 hsa-mir-6073 hsa-mir-7-3 hsa-mir-6072 hsa-mir-6773 hsa-mir-3680-2 hsa-mir-606 hsa-mir-7161 hsa-mir-655 hsa-mir-153-2 hsa-mir-1301
hsa-mir-6814 hsa-mir-1304 hsa-mir-1185-1 hsa-mir-5187 hsa-mir-6775 hsa-mir-5190 hsa-mir-544a

Level 2: binding at a promoter supported by high-throughput data (38):
hsa-mir-1278, hsa-mir-1303, hsa-mir-1322, hsa-mir-2909, hsa-mir-30b, hsa-mir-30d, hsa-mir-3115, hsa-mir-3128, hsa-mir-3189, hsa-mir-33a, hsa-mir-3651, hsa-mir-3662, hsa-mir-3680-1, hsa-mir-375, hsa-mir-4263, hsa-mir-4438, hsa-mir-4448, hsa-mir-4451, hsa-mir-4485, hsa-mir-4506, hsa-mir-4646, hsa-mir-4720, hsa-mir-4727, hsa-mir-499a, hsa-mir-5001,
hsa-mir-5009, hsa-mir-5094, hsa-mir-548d-1, hsa-mir-6516, hsa-mir-6802, hsa-mir-6803, hsa-mir-6804, hsa-mir-6827, hsa-mir-6843, hsa-mir-6859-3, hsa-mir-6866, hsa-mir-762, hsa-mir-877

Transcription factor: FOXP4 (forkhead box P4)
